Organism: Homo sapiens
Source: Enrichr library lncHUB lncRNA Co-Expression
Set type: genes whose expression correlates most with the named gene across public RNA-seq samples
Resource: https://amp.pharm.mssm.edu/lnchub/

Genes (100):
AIM2, APOBEC3D, APOBEC3G, APOBEC3H, APOL2, APOL3, B2M, BAK1, BATF2, BTN3A1, BTN3A2, BTN3A3, CALHM6, CARD16, CASP1, CCL5, CCR5, CD74, CIMAP1B, CRTAM, CXCL10, CXCL11, CXCL9, CXCR3, CXCR6,
EPSTI1, ETV7, FASLG, FBXO6, GBP1, GBP2, GBP4, GBP5, GZMA, GZMB, GZMH, HLA-A, HLA-B, HLA-C, HLA-DMA, HLA-DPB1, HLA-DRA, HLA-DRB1, HLA-E, HLA-F, HLA-G, ICOS, IDO1, IFI30, IFI35,
IFI44, IFIH1, IFNG, IGFLR1, IL12RB1, IL15RA, IRF1, IRF7, IRF9, ISG20, KIR2DL4, KLRK1, LAG3, LAP3, NFKBIE, NKG7, NLRC5, NMI, OAS2, PARP12, PARP9, PDCD1, PML, PRF1, PSMA5,
PSMB10, PSMB8, PSMB9, PSME1, PSME2, RTP4, SH2D2A, SIRPG, SLAMF8, SLC15A3, SP110, STAT1, TAP1, TAP2, TAPBP, TIGIT, TRIM21, TRIM69, TYMP, UBE2L6, WARS1, XAF1, XCL2, ZBP1, ZNF683

Gene list: PSMB8-AS1
